Organism: Rattus norvegicus
Source: Rat Genome Database disease ontology annotations
Evidence codes: IEP expression pattern; IMP mutant phenotype; ISO sequence orthology

Genes annotated directly (6):
- Atp5f1e (ATP synthase F1 subunit epsilon): IEP PMID:21251948
- Atp5po (ATP synthase peripheral stalk subunit OSCP): IEP PMID:21251948
- Cdkn2a (cyclin-dependent kinase inhibitor 2A): ISO from CTD PMID:30259626
- Gli1 (GLI family zinc finger 1): IEP PMID:25623978
- Shh (sonic hedgehog signaling molecule): IEP PMID:25623978
- Smo (smoothened, frizzled class receptor): treatment, IMP PMID:24388991

Disease: Fluoride Poisoning
Poisoning that results from chronic or acute ingestion, injection, inhalation, or skin absorption of FLUORIDE compounds.
Identifier: DOID:9000392
Synonyms: Fluoride Poisonings
Parent terms: is a Poisoning
